MAPK10 (mitogen-activated protein kinase 10)
Homo sapiens, KEA3, NetworKIN library

Content: substrates predicted by NetworKIN

Predicted substrates (78):
- AGTR1 (angiotensin II receptor type 1)
- APP (amyloid beta precursor protein)
- ARHGAP24 (Rho GTPase activating protein 24)
- ARRB1 (arrestin beta 1)
- ARRB2 (arrestin beta 2)
- ATF2 (activating transcription factor 2)
- ATP6AP1 (ATPase H+ transporting accessory protein 1)
- BCL2 (BCL2 apoptosis regulator)
- BCL2L11 (BCL2 like 11)
- CARD9 (caspase recruitment domain family member 9)
- CASP8 (caspase 8)
- CDK5 (cyclin dependent kinase 5)
- CREB3L2 (cAMP responsive element binding protein 3 like 2)
- CRK (CRK proto-oncogene, adaptor protein)
- CRKL (CRK like proto-oncogene, adaptor protein)
- DDIT3 (DNA damage inducible transcript 3)
- DUSP1 (dual specificity phosphatase 1)
- DUSP10 (dual specificity phosphatase 10)
- DUSP14 (dual specificity phosphatase 14)
- DUSP16 (dual specificity phosphatase 16)
- DUSP6 (dual specificity phosphatase 6)
- DUSP7 (dual specificity phosphatase 7)
- DUSP9 (dual specificity phosphatase 9)
- ELK1 (ETS transcription factor ELK1)
- FOS (Fos proto-oncogene, AP-1 transcription factor subunit)
- FYN (FYN proto-oncogene, Src family tyrosine kinase)
- GRB10 (growth factor receptor bound protein 10)
- HSPA2 (heat shock protein family A (Hsp70) member 2)
- HSPA8 (heat shock protein family A (Hsp70) member 8)
- IRS1 (insulin receptor substrate 1)
- IRS2 (insulin receptor substrate 2)
- JDP2 (Jun dimerization protein 2)
- JUN (Jun proto-oncogene, AP-1 transcription factor subunit)
- JUNB (JunB proto-oncogene, AP-1 transcription factor subunit)
- JUND (JunD proto-oncogene, AP-1 transcription factor subunit)
- MADD (MAP kinase activating death domain)
- MAP2K1 (mitogen-activated protein kinase kinase 1)
- MAP2K4 (mitogen-activated protein kinase kinase 4)
- MAP2K7 (mitogen-activated protein kinase kinase 7)
- MAP3K1 (mitogen-activated protein kinase kinase kinase 1)
- MAP3K11 (mitogen-activated protein kinase kinase kinase 11)
- MAP3K5 (mitogen-activated protein kinase kinase kinase 5)
- MAP3K7 (mitogen-activated protein kinase kinase kinase 7)
- MAPK10 (mitogen-activated protein kinase 10)
- MAPK14 (mitogen-activated protein kinase 14)
- MAPK8 (mitogen-activated protein kinase 8)
- MAPK8IP1 (mitogen-activated protein kinase 8 interacting protein 1)
- MAPK8IP2 (mitogen-activated protein kinase 8 interacting protein 2)
- MAPK8IP3 (mitogen-activated protein kinase 8 interacting protein 3)
- MAPK9 (mitogen-activated protein kinase 9)
- MCL1 (MCL1 apoptosis regulator, BCL2 family member)
- NFATC2 (nuclear factor of activated T cells 2)
- NFATC3 (nuclear factor of activated T cells 3)
- PGR (progesterone receptor)
- PIN1 (peptidylprolyl cis/trans isomerase, NIMA-interacting 1)
- POLDIP3 (DNA polymerase delta interacting protein 3)
- PRKCQ (protein kinase C theta)
- PTPRR (protein tyrosine phosphatase receptor type R)
- PXN (paxillin)
- RBBP6 (RB binding protein 6, ubiquitin ligase)
- RCSD1 (RCSD domain containing 1)
- RELA (RELA proto-oncogene, NF-kB subunit)
- RHOA (ras homolog family member A)
- RIPK2 (receptor interacting serine/threonine kinase 2)
- SH3BP5 (SH3 domain binding protein 5)
- SMAD3 (SMAD family member 3)
- SPAG9 (sperm associated antigen 9)
- SRC (SRC proto-oncogene, non-receptor tyrosine kinase)
- SRSF11 (serine and arginine rich splicing factor 11)
- STMN2 (stathmin 2)
- TAB1 (TGF-beta activated kinase 1 (MAP3K7) binding protein 1)
- TAB2 (TGF-beta activated kinase 1 (MAP3K7) binding protein 2)
- TAB3 (TGF-beta activated kinase 1 (MAP3K7) binding protein 3)
- TNFRSF1A (TNF receptor superfamily member 1A)
- TP53 (tumor protein p53)
- WDFY3 (WD repeat and FYVE domain containing 3)
- XIAP (X-linked inhibitor of apoptosis)
- ZNF239 (zinc finger protein 239)
